Organism: Rattus norvegicus
Source: Alliance of Genome Resources disease annotations
Evidence codes: IEA electronic annotation; IEP expression pattern; IMP mutant phenotype

Associated genes (9):
- Cckbr (cholecystokinin B receptor): implicated via orthology, IEA based on CCKBR (Hsa)
- Crh (corticotropin releasing hormone): implicated via orthology, IEA based on CRH (Hsa)
- Htr1a (5-hydroxytryptamine receptor 1A): implicated, IMP PMID:21421022 | implicated via orthology, IEA based on HTR1A (Hsa)
- Manea (mannosidase, endo-alpha): implicated via orthology, IEA based on MANEA (Hsa)
- Maoa (monoamine oxidase A): implicated via orthology, IEA based on MAOA (Hsa)
- Mbl2 (mannose binding lectin 2): implicated via orthology, IEA based on MBL2 (Hsa)
- Nps (neuropeptide S): implicated via orthology, IEA based on NPS (Hsa)
- Npsr1 (neuropeptide S receptor 1): implicated via orthology, IEA based on NPSR1 (Hsa)
- Tph2 (tryptophan hydroxylase 2): marker, IEP PMID:22511363 | implicated via orthology, IEA based on TPH2 (Hsa)

Disease: panic disorder
An anxiety disorder that is characterized by unexpected and repeated episodes of intense fear accompanied by physical symptoms that may include chest pain, heart palpitations, shortness of breath, dizziness, or abdominal distress.
Identifier: DOID:594
Synonyms: panic anxiety syndrome; Panic Attack; Panic Attacks; Panic Disorders
Parent terms: is a anxiety disorder
